GO term: transport vesicle membrane
Species: Homo sapiens
Database: Gene Ontology annotations
Description: The lipid bilayer surrounding a transport vesicle.
Identifier: GO:0030658
Synonyms: constitutive secretory pathway transport vesicle membrane
Parent terms: is a cytoplasmic vesicle membrane; is a bounding membrane of organelle; part of transport vesicle
Child terms with annotated genes: ER to Golgi transport vesicle membrane (63); trans-Golgi network transport vesicle membrane (22); clathrin-sculpted acetylcholine transport vesicle membrane (3); clathrin-sculpted glutamate transport vesicle membrane (4); clathrin-sculpted monoamine transport vesicle membrane (4); cytoplasmic side of transport vesicle membrane (1); exocytic vesicle membrane (141)
Aspect: cellular component
Evidence codes: IDA direct assay; IEA electronic annotation; ISS sequence or structural similarity; TAS traceable author statement

Genes annotated directly (3):
- CA4 (carbonic anhydrase 4): located in, IDA PMID:17409381
- ECE2 (endothelin converting enzyme 2): located in, TAS; ISS; IEA
- EEF1AKMT4-ECE2 (EEF1AKMT4-ECE2 readthrough): located in, ISS; IEA

Genes annotated directly: located in, IEA (37):
- RPH3AL (rabphilin 3A like (without C2 domains))
- SPRED2 (sprouty related EVH1 domain containing 2)
- CDC50A (cell division cycle 50 P4-ATPase accessory subunit A)
- SYT1 (synaptotagmin 1)
- SLC30A5 (solute carrier family 30 member 5)
- SLC18A1 (solute carrier family 18 member A1)
- SLC18A2 (solute carrier family 18 member A2)
- SNTB2 (syntrophin beta 2)
- ARFGEF3 (ARFGEF family member 3)
- PTPRN2 (protein tyrosine phosphatase receptor type N2)
- ICA1 (islet cell autoantigen 1)
- VAMP7 (vesicle associated membrane protein 7)
- TMED10 (transmembrane p24 trafficking protein 10)
- SLC30A2 (solute carrier family 30 member 2)
- ITPR3 (inositol 1,4,5-trisphosphate receptor type 3)
- ABCA12 (ATP binding cassette subfamily A member 12)
- SCGN (secretagogin, EF-hand calcium binding protein)
- SYT10 (synaptotagmin 10)
- SCG3 (secretogranin III)
- SYT3 (synaptotagmin 3)
- SYTL4 (synaptotagmin like 4)
- RAB26 (RAB26, member RAS oncogene family)
- SLC18B1 (solute carrier family 18 member B1)
- CPE (carboxypeptidase E)
- PTPRN (protein tyrosine phosphatase receptor type N)
- TMEM184A (transmembrane protein 184A)
- DBH (dopamine beta-hydroxylase)
- PAM (peptidylglycine alpha-amidating monooxygenase)
- ITPR1 (inositol 1,4,5-trisphosphate receptor type 1)
- SLC17A9 (solute carrier family 17 member 9)
- ITPR2 (inositol 1,4,5-trisphosphate receptor type 2)
- SORL1 (sortilin related receptor 1)
- CEACAM1 (CEA cell adhesion molecule 1)
- SYT7 (synaptotagmin 7)
- SLC30A8 (solute carrier family 30 member 8)
- RAB11FIP5 (RAB11 family interacting protein 5)
- MAP6 (microtubule associated protein 6)

Genes annotated directly: located in, TAS (14):
HLA-DRB3 HLA-DRB5 HLA-DRB4 HLA-DPA1 RAB1A HLA-DRA CD74 AQP2 HLA-DRB1 HLA-DQB2 HLA-DQB1 HLA-DQA2 HLA-DPB1 HLA-DQA1

Further genes annotated to more specific terms (201):
ABCC8, AFTPH, AMPH, ANP32E, AP1B1, AP1G1, AP1G2, AP1M1, AP1M2, AP1S1, AP1S2, AP1S3, AP2A1, AP2B1, AP4B1, AREG, ARPC2, ATM, ATP2B1, ATP6AP1, ATP6AP2, ATP6V0A1, ATP6V0A4, ATP6V0C, ATP6V0E2,
ATP6V1B1, ATP6V1B2, ATP6V1C1, ATP6V1D, ATP6V1E1, ATP6V1F, ATP6V1G1, ATP6V1G2, ATP6V1G3, ATP6V1H, B2M, BCL2L1, BIN1, BORCS5, BSN, BTBD8, CALM3, CBARP, CD59, CIDEB, CLBA1, CLCN3, CLTA, CLTB, CLTC,
CLTCL1, CNIH1, CNIH2, CNIH3, CPLX3, DGKI, DLG2, DMD, DMXL2, DNAJC5, DNM1L, DOC2A, DRD2, DTNBP1, DYSF, FER1L5, FOLR1, GABRA2, GOSR2, GPR151, GRIA1, HLA-A, HLA-B, HLA-C, HLA-E,
HLA-F, HLA-G, HLA-H, KIF1B, KLHL12, LAMP5, LMAN1, LRRK2, MCFD2, MCTP1, MCTP2, MYOF, NCALD, NRGN, OPRD1, OPRK1, OTOF, PDCD6, PEF1, PHAF1, PHF24, PRKN, PRRT1, PRRT2, PTPRS,
RAB11A, RAB11B, RAB27B, RAB3A, RAB3B, RAB5A, RAB5B, RAB5C, RAC1, RASSF9, RPH3A, SAR1A, SAR1B, SCAMP1, SCAMP5, SCAP, SEC13, SEC16A, SEC16B, SEC22B, SEC23A, SEC23B, SEC23IP, SEC24A, SEC24B,
SEC24C, SEC24D, SEC31A, SEC31B, SEMA4C, SEPTIN8, SLC17A5, SLC17A6, SLC17A7, SLC17A8, SLC18A3, SLC30A3, SLC32A1, SLC35D3, SLC35F1, SLC35G2, SLC4A8, SLC5A7, SLC6A17, SLC6A2, SLC6A9, SLC9B2, SNAP25, SNAPIN, SNCA,
SREBF1, SREBF2, STX10, STX12, STX16, STX17, STX1A, STX1B, STX5, STX6, SV2A, SV2B, SV2C, SVOP, SYN1, SYN2, SYN3, SYNDIG1, SYNGR1, SYNGR2, SYNGR3, SYNPR, SYNRG, SYP, SYPL1,
SYPL2, SYT12, SYT13, SYT2, SYT4, SYT5, SYT6, SYT8, SYT9, TAFA4, TGFA, TMED2, TMED7, TMEM163, TPRG1L, UNC13A, UNC13B, UNC13C, USO1, VAMP1, VAMP2, VMA21, VTI1A, VTI1B, WFS1,
ZNRF1
